Organism: Danio rerio
Source: Gene Ontology annotations
Aspect: biological process
Evidence codes: IBA biological aspect of ancestor; IDA direct assay; IEA electronic annotation; IMP mutant phenotype

Genes annotated directly (6):
- itpr1a (inositol 1,4,5-trisphosphate receptor, type 1a): involved in, IEA
- itpr1b (inositol 1,4,5-trisphosphate receptor, type 1b): involved in, IEA
- itpr2 (inositol 1,4,5-trisphosphate receptor, type 2): involved in, IBA; IEA
- itpr3 (inositol 1,4,5-trisphosphate receptor, type 3): involved in, IEA
- ryk (receptor like tyrosine kinase): acts upstream of or within, IMP PMID:20660632
- wnt5b (wingless-type MMTV integration site family, member 5b): acts upstream of or within, IDA PMID:20660632

Genes annotated directly: involved in, IBA (10):
pkd2 plcl1 plch2b plcb4a htr2aa plcl2 plce1 plcb3 ryr3 htr2cl2

Further genes annotated to more specific terms (5):
- letm1 (leucine zipper and EF-hand containing transmembrane protein 1)
- ryr1b (ryanodine receptor 1b (skeletal))
- si:ch211-266g18.10 (si:ch211-266g18.10)
- tmem38a (transmembrane protein 38A)
- tmem65 (transmembrane protein 65)

GO term: release of sequestered calcium ion into cytosol
The process in which calcium ions sequestered in the endoplasmic reticulum, Golgi apparatus or mitochondria are released into the cytosolic compartment.
Identifier: GO:0051209
Synonyms: cytosolic release of sequestered calcium ion (Ca2+); cytosolic release of stored calcium ion (Ca2+); release of stored calcium ion (Ca2+) into cytosol
Parent terms: is a calcium ion transmembrane import into cytosol
Child terms with annotated genes: calcium export from the mitochondrion (2); release of sequestered calcium ion into cytosol by endoplasmic reticulum (3)
